Organism: Homo sapiens
Source: Enrichr library Rare Diseases AutoRIF ARCHS4 Predictions
Set type: genes associated with a disease
Resource: https://amp.pharm.mssm.edu/geneshot/

Genes (200):
ABCD1, ACSL1, AGPAT3, AKT1, AMPD3, ANAPC2, ANXA11, AP5B1, AP5Z1, APH1A, APOBR, ARAP1, ARHGAP27, ARHGEF10L, ARHGEF11, ARHGEF2, ARL8A, ARRB2, ARSA, ATXN7L3, BCL3, C1QC, C1RL, CAPNS1, CAPZB,
CD4, CD68, CEBPB, CHMP4B, CHPF2, CLASRP, CLCN7, CLPTM1, CMTR1, CSK, CTDSP1, CTSA, CTSD, CTSZ, CYBA, CYP27A1, DNM2, DPP7, EFHD2, EHBP1L1, EHD1, ELF4, ELL, EMILIN2, EML3,
ERF, FBRS, FCGRT, FLII, FOSL2, FURIN, GAA, GAK, GNAI2, GNB2, GRAMD1A, GRAMD4, GRINA, GRK2, GRN, H6PD, HCK, HELZ2, HLA-A, IFNGR2, IGF2R, IL13RA1, INF2, ISY1-RAB43, KCNQ1,
KHNYN, KIAA2013, KLF13, KLF16, LAMP1, LAPTM5, LASP1, LGALS9, LILRB2, LITAF, LRP10, MAN2B1, MAP3K11, MAPKAPK2, METRNL, MGAT1, MGAT4B, MGRN1, MINK1, MOB3C, MOGS, MVP, MYH9, MYO9B, NADK,
NAGLU, NCF2, NFKB2, NINJ1, NOP9, NUCB1, OGFR, OSCAR, PACSIN2, PARP10, PBX2, PFKFB3, PHRF1, PIK3R5, PILRA, PIM3, PLEKHM2, PLEKHO2, PNPLA6, PPARD, PPP1R12C, PPP1R18, PPP1R9B, PPP6R1, PPP6R2,
PRKCD, PSAP, RAB35, RAB5C, RAPGEF1, RELB, REXO1, RHOG, RNF19B, RPS6KA1, RXRA, SBF1, SBNO2, SCAF1, SDF4, SECTM1, SEPTIN9, SH3BP1, SIGLEC1, SIGLEC9, SIRPA, SLC15A3, SLC38A10, SLC66A2, SPHK1,
SPI1, SQOR, SRC, STAT6, STK40, STXBP2, SUN2, SUPT6H, SZRD1, TAOK2, TAP1, TBC1D2B, TCIRG1, TEP1, TFE3, TGFB1, TGOLN2, THEMIS2, TICAM1, TLN1, TMBIM1, TMEM127, TMEM259, TMEM63B, TNFAIP2,
TNFRSF14, TNFRSF1A, TNFRSF1B, TNIP1, TOM1, TPCN1, TPP1, TRAPPC14, TRIM25, TYK2, TYMP, UNC93B1, UPF1, USF2, VASP, WDR1, WDR81, WDTC1, XAB2, ZC3H12A, ZDHHC5, ZNF710, ZNF865, ZSWIM8, ZYX

Gene set: Kohler disease
